Organism: Homo sapiens
Source: DGIdb

Targets (4):
- AVPR1A (arginine vasopressin receptor 1A): agonist; GuideToPharmacology
- AVPR1B (arginine vasopressin receptor 1B): agonist; GuideToPharmacology
- AVPR2 (arginine vasopressin receptor 2): agonist; GuideToPharmacology
- OXTR (oxytocin receptor): agonist; GuideToPharmacology

Compound: D[CHA4]AVP
